microRNA set: GO0005677 chromatin silencing complex
Species: Mus musculus
Database: miEAA, miRWalk GO mature

microRNAs (9):
- mmu-miR-34a-5p
- mmu-miR-125b-5p
- mmu-miR-7b-5p
- mmu-miR-449a-5p
- mmu-mir-100
- mmu-miR-195a-5p
- mmu-miR-9-5p
- mmu-miR-93-5p
- mmu-miR-199a-5p
